Organism: Homo sapiens
Source: DisGeNET, all sources
Class: Anatomical Abnormality

Score below 0.1, mostly text-mined (7):
KRAS, BRAF, CALR, MMP3, MUC4, MUC5AC, TRIM21

Disease: Serrated polyp
UMLS: C3266123
